Organism: Mus musculus
Source: CellMarker 2.0
Tissue: Thymus
Condition: normal

Marker genes (3):
- Cd4 (CD4 antigen): experiment (PMID 33771202)
- Cd8: experiment (PMID 33771202)
- Mki67 (antigen identified by monoclonal antibody Ki 67): experiment (PMID 33771202)

Cell type: Double-positive blast, Thymus
Papers: Development of double-positive thymocytes at single-cell resolution. Genome medicine 2021 (PMID 33771202)
